# L-glucuronate reductase activity (GO:0047939)

Organism: Homo sapiens
Source: miEAA, GO Annotations indirect mature

microRNAs (14):
- hsa-miR-7150
- hsa-miR-7108-5p
- hsa-let-7b-5p
- hsa-miR-4474-3p
- hsa-miR-6861-3p
- hsa-miR-1468-5p
- hsa-miR-34a-5p
- hsa-miR-186-5p
- hsa-miR-4736
- hsa-miR-891a-3p
- hsa-miR-3688-5p
- hsa-miR-1286
- hsa-miR-1207-5p
- hsa-miR-4763-3p
